# Uptake and actions of bacterial toxins

Organism: Homo sapiens
Source: Harmonizome dataset Reactome Pathways 2024
Set type: pathway
Association: protein-pathway associations from curated pathways
Measurement: association by literature curation

Genes (29):
- MAP2K7 (mitogen-activated protein kinase kinase 7)
- PDCD6IP (programmed cell death 6 interacting protein)
- STX1B (syntaxin 1B)
- HSP90AA1 (heat shock protein 90 alpha family class A member 1)
- SV2C (synaptic vesicle glycoprotein 2C)
- NHERF4 (NHERF family PDZ scaffold protein 4)
- EEF2 (eukaryotic translation elongation factor 2)
- SYT1 (synaptotagmin 1)
- SV2B (synaptic vesicle glycoprotein 2B)
- MAP2K6 (mitogen-activated protein kinase kinase 6)
- ANTXR2 (ANTXR cell adhesion molecule 2)
- SV2A (synaptic vesicle glycoprotein 2A)
- FURIN (furin, paired basic amino acid cleaving enzyme)
- ANTXR1 (ANTXR cell adhesion molecule 1)
- MAP2K1 (mitogen-activated protein kinase kinase 1)
- TXNRD1 (thioredoxin reductase 1)
- MAP2K3 (mitogen-activated protein kinase kinase 3)
- VAMP2 (vesicle associated membrane protein 2)
- MAP2K2 (mitogen-activated protein kinase kinase 2)
- GUCY2C (guanylate cyclase 2C)
- HBEGF (heparin binding EGF like growth factor)
- VAMP1 (vesicle associated membrane protein 1)
- STX1A (syntaxin 1A)
- MAP2K4 (mitogen-activated protein kinase kinase 4)
- CD9 (CD9 molecule)
- SYT2 (synaptotagmin 2)
- SNAP25 (synaptosome associated protein 25)
- HSP90AB1 (heat shock protein 90 alpha family class B member 1)
- CALM1 (calmodulin 1)

Link: https://reactome.org/PathwayBrowser/#/R-HSA-5339562
